Organism: Mus musculus (genes given as human orthologs)
Source: Harmonizome dataset MPO Gene-Phenotype Associations
Set type: phenotype
Association: gene-phenotype associations from phenotyping studies of knockout mice
Measurement: association by various assays depending on phenotype

Genes (24):
- ADGRF5 (adhesion G protein-coupled receptor F5)
- HSD11B1 (hydroxysteroid 11-beta dehydrogenase 1)
- RAB38 (RAB38, member RAS oncogene family)
- ABCA12 (ATP binding cassette subfamily A member 12)
- NOS3 (nitric oxide synthase 3)
- FSTL1 (follistatin like 1)
- EPAS1 (endothelial PAS domain protein 1)
- HSPA5 (heat shock protein family A (Hsp70) member 5)
- NPC1 (NPC intracellular cholesterol transporter 1)
- ABCA3 (ATP binding cassette subfamily A member 3)
- CCN2 (cellular communication network factor 2)
- NDST1 (N-deacetylase and N-sulfotransferase 1)
- EGFR (epidermal growth factor receptor)
- SFTPD (surfactant protein D)
- LYST (lysosomal trafficking regulator)
- CITED2 (Cbp/p300 interacting transactivator with ED-rich tail 2)
- HPS1 (HPS1 biogenesis of lysosomal organelles complex 3 subunit 1)
- SFTPB (surfactant protein B)
- CBY1 (chibby 1, beta catenin antagonist)
- NPC2 (NPC intracellular cholesterol transporter 2)
- SFTPC (surfactant protein C)
- PTHLH (parathyroid hormone like hormone)
- TMEM38B (transmembrane protein 38B)
- LHX4 (LIM homeobox 4)

Gene set: abnormal alveolar lamellar body morphology
any structural anomaly of the specialized secretory organelles found in the cytoplasm of type II pneumocytes and involved in the synthesis, secretion, and reutilization of pulmonary surfactant (Mammalian Phenotype Ontology, MP_0010813)
Link: http://www.informatics.jax.org/searches/Phat.cgi?id=MP:0010813
